microRNA set: 5-methylcytosine catabolic process (GO:0006211)
Species: Homo sapiens
Database: miEAA, GO Annotations indirect mature

microRNAs (17):
hsa-miR-101-3p, hsa-miR-125b-5p, hsa-miR-1277-5p, hsa-miR-190a-3p, hsa-miR-22-3p, hsa-miR-26a-5p, hsa-miR-29a-3p, hsa-miR-29b-3p, hsa-miR-29c-3p, hsa-miR-335-5p, hsa-miR-3924, hsa-miR-4775, hsa-miR-484, hsa-miR-5011-5p, hsa-miR-590-3p, hsa-miR-7-5p, hsa-miR-92a-3p
